MSaapaap
Caenorhabditis elegans, WormBase anatomy annotations

embryonic cell

Identifier: WBbt:0006169
Parent terms: is a embryonic cell

Genes expressed here (2):
- egl-18 (Putative transcription factor egl-18): WBPaper00004833
- elt-6 (Transcription factor elt-6): WBPaper00004833

Genes expressed here: WBPaper00040986 (8):
cdc-5L dpl-1 lin-26 myrf-2 pal-1 rad-54.L2 saeg-2 zip-8
